exocytic vesicle
Candidozyma auris, Gene Ontology annotations

A transport vesicle that mediates transport from an intracellular compartment to the plasma membrane, and fuses with the plasma membrane to release various cargo molecules, such as proteins or hormones, by exocytosis.

Identifier: GO:0070382
Synonyms: exocytic constitutive secretory pathway transport vesicle; exocytotic vesicle
Parent terms: is a transport vesicle; is a secretory vesicle
Aspect: cellular component
Evidence codes: IEA electronic annotation

Genes annotated directly (1):
- B9J08_000269: located in, IEA
